abnormal septum transversum morphology
Mus musculus, Mouse Genome Informatics, Mammalian Phenotype annotations of single-gene genotypes

any structural anomaly of the thick plate of mesodermal tissue that occupies the space between the thoracic cavity and yolk stalk in the early embryo, forming a transverse partition partially separating the coelomic cavity into thoracic and abdominal portions; the cranial part of the septum transversum gives rise to the central tendon of the diaphragm and is the origin of the myoblasts that invade the pleuroperitoneal folds resulting in the formation of the muscular diaphragm, and the caudal part of the septum transversum is invaded by the hepatic diverticulum which divides within it to form the liver and thus gives rise to the ventral mesentery of the foregut

Identifier: MP:0012252
Parent terms: is a abnormal embryonic tissue morphology

Genes whose perturbation gives this phenotype (3):
- Mapk7 (mitogen-activated protein kinase 7): Mapk7<tm1Jsca>/Mapk7<tm1Jsca> PMID:14675480
- Ptpn12 (protein tyrosine phosphatase, non-receptor type 12): Ptpn12<tm1Mtr>/Ptpn12<tm1Mtr> PMID:17070019
- Sinhcaf (SIN3-HDAC complex associated factor): Sinhcaf<tm1.2Hmd>/Sinhcaf<tm1.2Hmd> PMID:30070635
